PROTON-TRANSPORTING 2-SECTOR ATPASE COMPLEX, PROTON-TRANSPORT DOMAIN
Homo sapiens, Enrichr library COMPARTMENTS Curated 2025

Set type: proteins located in a subcellular compartment
Resource: https://compartments.jensenlab.org/Search

Genes (10):
ATP5MC1, ATP5MC2, ATP5MC3, ATP6AP2, ATP6V0A1, ATP6V0B, ATP6V0C, ATP6V0D1, ATP6V0E2, RNASEK
